ZNF347 (zinc finger protein 347)
Homo sapiens, ChEA3 tissue library, other lower GI

Content: genes co-expressed with the factor in samples of this tissue

Co-expressed genes (300):
ODF2L, MDM4, KIAA0586, BDP1, ANKRD12, AGO3, ZNF268, HOOK3, MRPL42, ZNF562, USP8, ZNF292, INTS6, ATXN3, ZNF431, SCAF11, ZNF26, MMS22L, NAA15, CEP135, ZNF426, ZNF100, PHIP, ZNF397, ZNF264,
TYW5, SCAI, HERC4, NEMF, GCC2, ZNF471, NSD3, ZNF844, TRIM13, BAZ2B, ZNF37A, KIAA1958, ZNF493, ZBTB37, MRE11, FBXL2, ZNF675, ICE2, HELB, ZNF136, PEX13, ZNF440, THOC2, ARID4B, CRLF3,
ZNF121, TBC1D32, N4BP2L2, CFAP69, ZNF445, INO80D, RIF1, ZNF141, SHPRH, SFT2D2, PHF20L1, CTD-2245F17.3, NEK4, RP11-47I22.4, ANKRD26, SPICE1, SON, PUS7L, CEP43, CCDC122, XRCC2, MPV17L, ZNF506, PCM1, PPP1R9A,
SENP7, ZNF595, BOD1L1, VIRMA, RP11-437B10.1, LRIG2, DNTTIP2, FBXO22, ZNF280D, ZNF714, ZNF43, EVI5, CACUL1, KLRD1, ITSN2, SPATA31G1, ZNF559, ZNF616, ZFP14, SMAD2, RNF115, MDM2, GALR1, PLEKHA1, MLH3,
ZNF37BP, NKTR, REL, ATAD5, KCNV1, PIAS2, CLN5, RUFY3, GPR18, PBRM1, ZNF451, ZNF891, CPSF2, EIF4E, ZNF430, TMC2, ACVR2B, CFLAR, CTD-2554C21.2, POU5F2, RBM39, ATRX, ZNF626, RO60, REST,
S100PBP, RNF180, RP11-274B21.1, MAN1A2, RP11-382A20.3, NIPBL, SREK1, STAU2, GOLGB1, RP11-313J2.1, BPTF, GDAP2, CCDC30, FAM241A, PHF14, MTAP, CEP295, ESCO1, CCDC125, ZKSCAN1, TOGARAM1, RICTOR, CCDC186, ZFC3H1, ZNF605,
PACRGL, KDM5A, MYLK3, WDPCP, LINS1, GPR137C, EXOSC6, CENPC, GTPBP10, SLFN12L, CHD2, RPAP2, BRWD1, FZD3, ZNF529, QTMAN, TTC7B, RUFY2, ZNF470, ZFYVE16, RSF1, DGKH, C6orf163, AC073052.1, PHC3,
PAPOLG, PPIP5K2, OPHN1, KYNU, KTN1, ZNF333, PHF3, AKAP9, PLEKHA3, ZNF480, CCT6A3P, GK5, EYS, CDKL5, ARIH1, NPAT, LCLAT1, DOCK7, UGGT2, FBXL20, FAM227A, GCSAML, SLC60A2, SERPINA10, LHFPL5,
ZNF254, EFCAB13, MPHOSPH9, WAPL, CACNB4, KIF21A, ZNF782, ATAD2B, MAP3K1, ZNF678, WHAMMP2, TAS2R64P, NOX4, ZMYM6, TRIP11, ZNF713, CTDSPL2, HTRA4, ZNF542P, ZNF708, EFHC1, ASB4, KANSL1L, SPATA6L, ZNF429,
BBIP1, ZNF680, MIPOL1, EPC1, ZNF527, E2F5, PTPN4, AC159540.14, TEX9, FGF13, B3GALNT2, ZNF737, KPNA5, FRK, ZNF780B, PIBF1, RP11-124L9.2, ALG10B, RPP14, INTU, ZNF439, PRDM5, RESF1, GJC1, ANKRD36,
SPATA17, HSPBAP1, RFTN2, NOPCHAP1, NPHP3, ATM, NEDD4, AFG2A, MIGA1, MYO9A, TMOD3, USP33, MECOM, ASB3, DNM1L, ZFP30, DCDC2, CHD1, ALG11, ZNF44, SENP6, WDR3, ZNF91, SPEF2, TRPM7,
ZNF615, ZNF638, TRIM33, JMJD1C, KLHL3, EFCAB6, GNAI3, PHACTR2, SPATA6, ZNF197, BCLAF3, ANGEL2, KMT2E, RBMXL1, XIAP, DNAH14, ORC4, BICD1, ZNF660, BAZ1A, SP4, THADA, GTF2H2, CCDC144CP, DCAF10
